Organism: Homo sapiens
Source: miEAA, MNDR precursor

microRNAs (2):
- hsa-mir-19a
- hsa-mir-21

microRNA set: Pten hamartoma tumor tyndrome
